TBPL1 (TATA-box binding protein like 1)
Homo sapiens, ChEA3 tissue library, prostate

Content: genes co-expressed with the factor in samples of this tissue

Co-expressed genes (300):
ARLN, FAM162A, BNIP3L, BNIP3, STEAP1, SAYSD1, SDAD1P1, SUCLG2, SCOC, LAMTOR3, AGA, TCEAL8, ALDOC, FAM218A, APH1B, RWDD2A, REEP5, ST7, PLPP6, SLC30A9, AIG1, SARAF, C5orf15, CCNG1, CLDN12,
UFL1, SLC2A12, IMMP2L, RCHY1, AKTIP, CREBL2, RPL23, ARFIP1, ELMOD2, TBCA, TBL1XR1, NADK2, SERF1B, HDHD2, MICU3, SVIP, CDC37L1, HSD17B4, CCNG2, H3C6, PLGRKT, DNAJC19, CLCN3, EPB41L4B, NRG3,
MB, GTF2H2, DDIT3, GRSF1, MXI1, SMN2, VGLL4, VAMP7, BCAP29, CCDC110, CD164, RRM2B, ALDH9A1, NUDT12, BEX3, SYCE3, NDUFA5, MOAP1, IDNK, PHYH, SERP1, C11orf71, ST13, PTPRR, RPL34,
ANAPC13, CAPZA2, RAB11A, MAJIN, ETFRF1, TRMT10A, RPL17, TIGD6, MCCC1, TRIM23, FANCF, DHRS13, THAP8, ATP6V1H, RNF14, RPS27L, BEX2, ZNF582, NCAM2, CEP70, TCAIM, SMIM19, PRKD1, RAB18, TRAPPC13,
GTF3C6, PPA2, ECI2, NACA, SMARCE1, SMIM10L1, SESN1, KBTBD7, SAMTOR, MINDY3, ZNF627, SEMA3G, PDHX, UPRT, LYPLAL1, ARL1, SMIM15, NT5DC1, NUDT2, RPL15, GTPBP10, ARL6IP5, RWDD4, FOLH1, RPL9P8,
RABL3, FECH, PRKAA1, CYB5A, DCTN4, PSMD10, MMUT, FDX1, EIF3E, NME5, MPC1, TSNAX, TLE6, SNX4, TMEM141, CLUL1, GABARAPL2, AZI2, DYNLRB2, PLEKHB1, ERLIN2, CPNE3, NDUFAF4, CCNI, MIMS2,
SNX2, CAAP1, SPCS1, COPS4, RAB6B, PMS2, SLC30A4, IFT70A, CFAP97, RP11-341B24.3, ADPRM, ANKRA2, MAOA, DARS1, RETREG1, RPL24, GGPS1, RPS15A, HINT1, NDUFB4, FAM114A2, RHOT1, SEPSECS, ZNF300, KBTBD3,
TIGD2, SRP14, FBXL17, HSD17B8, HTR2C, NDUFS4, GCFC2, LAMP2, HSDL2, OSTC, ZNF148, SNRPN, MOB4, RP11-5C23.4, SMIM30, NAT1, ABHD10, UBE2V2, DLG3, TCEAL1, AK3, OARD1, OR7E96P, TMED7, SKP1,
PGM2, MANBA, PTCD2, NIT2, URI1, RAB4A, ENOPH1, GPRASP2, KIAA1586, GGCT, RPL26, PYURF, LMBRD1, STEAP2, PLA2G12A, CHMP5, UBA3, ORC5, TIMMDC1, AK4, ZBED8, KDM6A, PRMT9, RPL6, UAP1L1,
F8, UBE2N, MGST2, SRPK2, ENO2, TMBIM4, NKIRAS1, OCIAD1, DCUN1D1, ARFGAP3, FRG1GP, MRPS27, MRPL1, PDK1, EIF4EBP3, ATP6V1A, UBE2E2, AUH, TDRP, ETFA, RP11-178C3.1, CAMLG, ZNF24, DDO, TRIQK,
RPL14, UQCRC2, RPL29, VCF2, UQCRQ, ZG16B, MRFAP1L1, RBM18, PEBP1, KLHL9, LYRM1, STRBP, NTPCR, FIG4, ENDOD1, GTF2H2B, HPF1, DBT, PPP6C, ACY1, SEC61B, TTC8, BBS4, MRPS35, WDR5B,
GUSBP9, ACAT1, ERI2, SETD7, NDUFC1, FAM120AOS, BSPRY, AP1AR, C1GALT1C1, RNF146, SRR, RIOX2, LDHD, ARMCX5, RCBTB1, CRYL1, SRP19, EID1, ZNF679, MRPS33, OXCT1, OR7E108P, SERF1A, MME, RPL27
